Organism: Homo sapiens
Source: GenCC gene-disease validity submissions

Genes (1):
- DOCK3 (dedicator of cytokinesis 3): strong (autosomal recessive, Labcorp Genetics (formerly Invitae)) PMID:28195318 PMID:29130632; strong (autosomal recessive, PanelApp Australia) PMID:28195318 PMID:29130632; moderate (autosomal recessive, G2P) PMID:28195318 PMID:29130632

Disease: neurodevelopmental disorder with impaired intellectual development, hypotonia, and ataxia
Identifier: MONDO:0032661
